# caveola neck

Organism: Homo sapiens
Source: Gene Ontology annotations
Aspect: cellular component
Evidence codes: IDA direct assay

A membrane microdomain that forms a necklace around the bulb (crater) of a caveola. Intramembrane particles are concentrated in this region and cytoskeletal components, including actin, are highly enriched in the area underlying it.

Genes annotated directly (1):
- LRRK2 (leucine rich repeat kinase 2): located in, IDA PMID:19640926

Identifier: GO:0099400
Parent terms: is a plasma membrane region; is a membrane microdomain; part of caveola
